Sorangium cellulosum So ce56: curated Gene Ontology annotations
Source: UniProt-GOA
Evidence codes: ISS sequence or structural similarity

L-tryptophan 2,3-dioxygenase activity (molecular function, GO:0004833)
- kynA (Tryptophan 2,3-dioxygenase): enables, ISS

heme binding (molecular function, GO:0020037)
- kynA: enables, ISS
